Abnormal Surfactant Physiology MP:0004782
Mus musculus, Enrichr library MGI Mammalian Phenotype Level 4 2024

Set type: genes associated with a phenotype
Resource: http://www.informatics.jax.org/

Genes (15):
Sftpc, Gak, Sftpd, Nos2, Atp23, Abca3, Esr2, Lamp3, Sftpa1, Golga2, SERPINB1, Prdx6, Lpcat1, Adgrf5, Sftpb
